Organism: Homo sapiens
Source: ChEA3 tissue library, all tissues
Content: genes co-expressed with the factor in samples of this tissue

Co-expressed genes (300):
ZBTB3, NLRP8, NPAS1, RP11-134F2.8, ZDHHC1, TXNL4A, FCSK, TIMM44, AP4M1, GADD45GIP1, LL0XNC01-221F2.2, RP11-831H9.11, MAGOH, CTU1, AC003989.4, DGCR6, LSMEM2, HAND1, LEMD2, NPM1P52, RPS8, RPS21, ING1, CDT1, DVL2,
PDF, RP11-6J24.3, NACA2, BNIP3P28, GAL, RPS6P20, CILP2, RP11-101O6.2, PAGR1, COPS7B, COMMD5, PSMC1P3, IGHVII-30-43, CIAO3, ZNF672, TEDC1, KRT16P1, PWP2, DCLRE1B, MAPKAPK5, ZFP69, RPS7P5, CINP, SNRPF, RPL23,
HSF1, RP11-483K5.2, TOMM40, JPT1, LKAAEAR1, FAM25A, BRICD5, RRP12, ENO1P4, GATD1, OR2B11, MRPL20, PRODH, SNRPA, SURF6, RBFA, ZFPM1, PIN4P1, NDUFS6, COMMD4, CENPV, MED22, TMEM81, NDUFAF8, RPL38,
MVK, C11orf91, CYC1, PUS1, PDCD5, SLC71A3P, BNIP3P37, VPS72, AS3MT, NPIPB15, PFKL, MRPL4, GEMIN6, GTPBP3, ZCCHC9, P2RX5-TAX1BP3, METTL2B, CTD-2574D22.6, ZBTB8B, APBA3, RP11-294O2.1, NSUN5P2, THAP7, ARMC10, THAP11,
PUF60, PARD6G, DOHH, LHX2, CHST12, ASB6, TSR3, C15orf40, AVP, NTMT1, PTMA, FDX2, GDF5, CHLSN, ABHD11, MPLKIP, RPL37A, SH2D3A, ECI1, ADRA2C, C19orf25, DDX46, DPH7, AIRIM, EMC6,
LRRC24, H2AX, LTO1, C8orf82, SNRNP35, PMCHL2, PABPC4L, DECR2, TUBB2B, MXD3, SPIRE2, PEX26, RP11-520P18.1, ABCB6, HYI, ZNF70, CFAP74, ZBTB8A, HSD11B1L, MTA1, TONSL, NCMAP, DAQB-143M3.10, EBPL, PDZRN4,
CCDC157, AC145141.1, GATC, CLPP, SPINK9, DPH1, RBM10, ZNF774, H4C3, CIMIP2A, SOX12, CENPW, RPL8, PDE12, AC012454.4, DMAC1P1, XXBAC-BCX105G6.12, ZNF556, MZT2B, LRFN4, GNPTG, REC8, SEMA4C, AARS2, XXBAC-BCX105D18.9,
ZNF283, DPYSL4, RP1-303A1.1, ISOC2, UCN, NFKBIB, RP11-10D7.5, EFCAB11, NOC4L, C15orf61, JMJD8, KRT16P3, AC013470.6, C19orf44, ZNF793, PSPC1, RPL27A, UQCC3, TRIM41, TELO2, FGF22, TSEN34, RPS10, NABP2, URAHP,
UBE2I, ATAD3A, MZT2A, SPMIP5, ATP5MF-PTCD1, DDX19A, TEDC2, ARHGAP42P5, TIMM13, ESPL1, FAM89B, RPP21, POLB, CA5A, TXNRD2, BOLA2, ZNF785, MARVELD3, RPP14, MCUR1, GMEB1, MBD3, RP11-410L14.1, UBALD1, NDUFB10,
TSLIG3C, CACTIN, CTB-95B16.1, RP11-475C16.1, ZNF205, RPAIN, PTS, POP7, SPC25, SAMD14, RRP36, EMC8, ESS2, ZNF445, MAP1S, NPFFR1, CBX8, PSMC3IP, WDR97, ATAD3B, DPYSL5, L2HGDH, ZNRF3, XIAP, GOLGA8H,
LRPAP1, NAT10, ZNF786, ADAMTS13, SF3B5, CHCHD2P8, TMEM11, DBR1, ZSCAN5A, PELP1, UPB1, NARF, DUX4L37, ZNF554, NCALD, POLR1G, AC093826.1, CHRNA5, DTYMK, RPS6KL1, PCDHB13, CHTOP, RP11-603B24.1, HMGN1P37, TIMM22,
RPS13P2, SPACA6, PPT2-EGFL8, KLHL8, GCSH, RP11-473P24.2, REX1BD, ZNF506, RRP1, PIDD1, C5AR2, ZIK1P1, RP9, TRAPPC5, SLC39A3, RPLP2, RP11-613M5.1, PAFAH1B3, INAFM1, PGP, C1orf35, POLRMT, RPL27AP5, PLCXD1, CCNB3P1

Transcription factor: ZNF696 (zinc finger protein 696)
